Organism: Macaca mulatta
Source: Gene Ontology annotations
Aspect: biological process
Evidence codes: IEA electronic annotation

Genes annotated directly: involved in, IEA (4):
- CTNNB1 (catenin beta 1)
- POU4F2 (POU class 4 homeobox 2)
- UNC5C (unc-5 netrin receptor C)
- TUBB3 (tubulin beta 3 class III)

Further genes annotated to more specific terms (1):
NRP2

GO term: dorsal root ganglion development
The process whose specific outcome is the progression of a dorsal root ganglion over time, from its formation to the mature structure.
Identifier: GO:1990791
Synonyms: DRG development
Parent terms: is a ganglion development
Child terms with annotated genes: dorsal root ganglion morphogenesis (1)
